Gene list: Abnormal Neuronal Migration MP:0006009
Species: Mus musculus
Database: Enrichr library MGI Mammalian Phenotype Level 4 2024
Set type: genes associated with a phenotype
Resource: http://www.informatics.jax.org/

Genes (94):
- Cdkn1b (cyclin dependent kinase inhibitor 1B)
- Vegfa (vascular endothelial growth factor A)
- Dync1li1 (dynein cytoplasmic 1 light intermediate chain 1)
- Lhx6 (LIM homeobox protein 6)
- Pak4 (p21 (RAC1) activated kinase 4)
- Ywhaz (tyrosine 3-monooxygenase/tryptophan 5-monooxygenase activation protein, zeta polypeptide)
- Pitx2 (paired-like homeodomain transcription factor 2)
- Kif2a (kinesin family member 2A)
- Marveld1 (MARVEL (membrane-associating) domain containing 1)
- Efna5 (ephrin A5)
- Drd1 (dopamine receptor D1)
- Olig3 (oligodendrocyte transcription factor 3)
- Wdr11 (WD repeat domain 11)
- Pcdh19 (protocadherin 19)
- Myh10 (myosin, heavy polypeptide 10, non-muscle)
- Olig2 (oligodendrocyte transcription factor 2)
- Tmem94 (transmembrane protein 94)
- Unc5c (unc-5 netrin receptor C)
- Pex7 (peroxisomal biogenesis factor 7)
- Wdfy3 (WD repeat and FYVE domain containing 3)
- Sox1 (SRY (sex determining region Y)-box 1)
- Lmnb1 (lamin B1)
- Neurog2 (neurogenin 2)
- Mboat7 (membrane bound O-acyltransferase domain containing 7)
- Pik3r4 (phosphoinositide-3-kinase regulatory subunit 4)
- Plaur (plasminogen activator, urokinase receptor)
- Lmx1a (LIM homeobox transcription factor 1 alpha)
- Ywhae (tyrosine 3-monooxygenase/tryptophan 5-monooxygenase activation protein, epsilon polypeptide)
- Manf (mesencephalic astrocyte-derived neurotrophic factor)
- Reln (reelin)
- Fbxo45 (F-box protein 45)
- Unc5d (unc-5 netrin receptor D)
- Celsr3 (cadherin, EGF LAG seven-pass G-type receptor 3)
- Fgf13 (fibroblast growth factor 13)
- Crmp1 (collapsin response mediator protein 1)
- Psen1 (presenilin 1)
- Plxna2 (plexin A2)
- Pomk (protein-O-mannose kinase)
- Mdga1 (MAM domain containing glycosylphosphatidylinositol anchor 1)
- Arx (aristaless related homeobox)
- Drd2 (dopamine receptor D2)
- Ccser2 (coiled-coil serine rich 2)
- Fkrp (fukutin related protein)
- Plxnc1 (plexin C1)
- Cdkn2c (cyclin dependent kinase inhibitor 2C)
- Fktn (fukutin)
- Kat6b (K(lysine) acetyltransferase 6B)
- Apc2 (APC regulator of WNT signaling pathway 2)
- Sim1 (single-minded family bHLH transcription factor 1)
- Fgf2 (fibroblast growth factor 2)
- Dab1 (disabled 1)
- Cckar (cholecystokinin A receptor)
- Sema3f (sema domain, immunoglobulin domain (Ig), short basic domain, secreted, (semaphorin) 3F)
- Arhgef2 (Rho/Rac guanine nucleotide exchange factor 2)
- Pafah1b1 (platelet-activating factor acetylhydrolase, isoform 1b, subunit 1)
- Fezf1 (Fez family zinc finger 1)
- Adgrg1 (adhesion G protein-coupled receptor G1)
- Camsap1 (calmodulin regulated spectrin-associated protein 1)
- Nde1 (nudE neurodevelopment protein 1)
- Fbxo41 (F-box protein 41)
- Map3k12 (mitogen-activated protein kinase kinase kinase 12)
- Mapk8ip3 (mitogen-activated protein kinase 8 interacting protein 3)
- Erbb3 (erb-b2 receptor tyrosine kinase 3)
- Zfp503 (zinc finger protein 503)
- Robo1 (roundabout guidance receptor 1)
- Apaf1 (apoptotic peptidase activating factor 1)
- Sdccag8 (serologically defined colon cancer antigen 8)
- Arfgef2 (ARF guanine nucleotide exchange factor 2)
- Lhx5 (LIM homeobox protein 5)
- Pak2 (p21 (RAC1) activated kinase 2)
- Dync1h1 (dynein cytoplasmic 1 heavy chain 1)
- Zbtb18 (zinc finger and BTB domain containing 18)
- Dgcr8 (DGCR8, microprocessor complex subunit)
- Strada (STE20-related kinase adaptor alpha)
- Nrp1 (neuropilin 1)
- Lrp8 (low density lipoprotein receptor-related protein 8, apolipoprotein e receptor)
- Flrt2 (fibronectin leucine rich transmembrane protein 2)
- Trio (triple functional domain (PTPRF interacting))
- Lmnb2 (lamin B2)
- Cntnap2 (contactin associated protein-like 2)
- Egr2 (early growth response 2)
- Top2b (topoisomerase (DNA) II beta)
- Pomgnt2 (protein O-linked mannose beta 1,4-N-acetylglucosaminyltransferase 2)
- Gfra3 (glial cell line derived neurotrophic factor family receptor alpha 3)
- Ccdc141 (coiled-coil domain containing 141)
- Pip5k1c (phosphatidylinositol-4-phosphate 5-kinase, type 1 gamma)
- B4gat1 (beta-1,4-glucuronyltransferase 1)
- Auts2 (autism susceptibility candidate 2)
- TP53BP2
- Ntrk2 (neurotrophic tyrosine kinase, receptor, type 2)
- Nrp2 (neuropilin 2)
- Gli3 (GLI-Kruppel family member GLI3)
- Tuba1a (tubulin, alpha 1A)
- Ncald (neurocalcin delta)
